Transcription factor: HNF4A (hepatocyte nuclear factor 4 alpha)
Organism: Homo sapiens
Source: UniBind robust binding sites (part 2 of 6)
Method: ChIP-seq peaks with a well-placed motif match, within 1000 bases of a transcription start site; from most of the collection's experiments

Genes with a site, most supported first, continued:
CACNA2D4 RN7SL391P ZNF384 TPI1 LRRC23 RNU6-485P ABCC9 ITPR2 TMEM117 LARP4 CBX5 HNRNPA1 ENSG00000257477 AC034102.8 RPS26 AC034102.3 ERBB3 OS9 SRGAP1 TBK1 AC135279.4 HMGA2 CAND1 AC022511.1 ENSG00000257139
TSPAN8 ENSG00000236333 ENSG00000257287 HAL ENSG00000257878 LINC02453 ACTR6 ENSG00000257489 GOLGA2P5 SLC8B1 SDSL MAP1LC3B2 ENSG00000247381 FOXO1 FNDC3A AL161421.1 DHRS12 ENSG00000231856 AL139230.1 OBI1 COL4A2-AS1 ARHGEF7 ARHGEF7-AS2 MIR6717 CHD8
TOX4 RAB2B ACIN1 BCL2L2 NOVA1 NOVA1-DT FBXO33 MIS18BP1 MIR6076 AP5M1 EXOC5 PALS1 ACOT1 AL137230.1 AL135818.2 SERPINA10 SERPINA1 RNU1-47P EVL ENSG00000258504 AL157871.6 AL132711.1 NUDT14 ENSG00000257622 GOLGA6L2
GOLGA8B ANKRD63 CALML4 ANP32A CYP11A1 ENSG00000261821 ARID3B CYP1A1 PPCDC TSPAN3 RASGRF1-AS1 RASGRF1 ZNF592 UNC45A LINC02348 POLR3K SNRNP25 AXIN1 RHBDL1 METRN MLST8 RNU1-22P AC108134.3 TFAP4 GSPT1
AC109597.2 SYT17 TMC5-AS1 ACSM3 REXO5 ERI2 DCUN1D3 UBFD1 EARS2 NDUFAB1 AC133552.5 SULT1A1 TLCD3B SEPHS2 MIR762HG MIR4519 AC009088.3 AC026471.4 MIR6771 AC009166.3 CHD9 RPGRIP1L FTO MT1G NLRC5
ADGRG1 LOC388282 ATP6V0D1 ATP6V0D1-DT TSNAXIP1 RANBP10 ENSG00000261884 RNA5SP429 NIP7 COG8 ENSG00000261348 ZNF19 MARVELD3 AC009097.2 ENSG00000289937 GCSH ENSG00000260643 ENSG00000284512 MLYCD USP10 LINC02139 RNU1-103P ENSG00000260498 MIR5189 SLC22A31
SPATA2L MIR22 WDR81 MIR22HG CTNS SHPK ENSG00000262304 ENSG00000261863 PLSCR3 SAT2 CHD3 CCDC42 ENSG00000262681 ENSG00000289453 AC010761.4 MYO18A PGBDF LHX1-DT PSMB3 ENSG00000267658 CCDC43 ENSG00000279879 HEXIM2 ENSG00000224505 KPNB1
KPNB1-DT SCRN2 SP2 ENSG00000264920 HOXB-AS1 TTLL6 B4GALNT2 KAT7 PDK2 SAMD14 FAM20A ABCA6 SOX9 SOX9-AS1 ENSG00000227036 CPSF4L LLGL2 FBF1 MFSD11 TMC6 TMEM105 ENSG00000278876 ENOSF1 AC091043.1 ENSG00000265888
RNF125 ENSG00000263917 ENSG00000279366 ACAA2 SCARNA17 ENSG00000267322 ENSG00000267396 BSG ENSG00000267530 LOC101928450 STK11 PWWP3A PLEKHJ1 MIR6789 ZFR2 STAP2 LRG1 ENSG00000267385 MYDGF LOC101928844 DENND1C ENSG00000269680 MAP2K7 AC010336.1 ECSIT
ZNF799 ENSG00000268744 TNPO2 TRIR IL27RA AC022098.2 ENSG00000141858 LOC124904642 CYP4F2 AP1M1 AC020911.3 SLC35E1 LOC105372295 LSM4 ZNF181 AC020910.5 ZNF30 ENSG00000270876 THAP8 LGALS4 ZNF155 CBLC APOE NKPD1 HSD17B14
FCGRT ZNF606 ZNF606-AS1 ID2-AS1 ENSG00000242136 MIR3681HG RDH14 ENSG00000234946 ENSG00000187536 GAREM2 EIF2B4 SNX17 GCKR LOC100505774 COX7A2L CALM2 ENSG00000273269 ACYP2 REL REL-DT SANBR EHBP1 AC012368.2 LINC02245 C1D
ENSG00000289615 TET3 LINC01293 EVA1A CAPG PARTICL IGKC MRPS5 NEURL3 IL1R2 UXS1 RPL27AP4 GCC2-AS1 CLASP1 NIFK-AS1 GPR17 LINC01856 PTPN18 LINC02478 WIPF1 ENSG00000287149 OSGEPL1 OSGEPL1-AS1 BICD1P1 NBEAL1
INO80D KLF7 MIR7845 KANSL1L DNPEP-AS1 ENSG00000279964 ENSG00000289018 AC013726.1 USP40 SLC23A2 ENSG00000226229 SMIM26 ENSG00000284776 ENTPD6 ENSG00000286311 CDK5RAP1 ENSG00000288878 ENSG00000277611 SGK2 HNF4A HNF4A-AS1 TNNC2 RNU6-919P NFATC2 ENSG00000197670
MIMS2 ADRM1 LAMA5 CABLES2 ENSG00000275437 STMN3 ENSG00000273047 TCEA2 LINC01426 RUNX1-AS1 FAM3B MX2 ENSG00000236519 FTCD HDHD5 HDHD5-AS1 MED15 LINC01637 ENSG00000285314 ENSG00000215464 UPB1 ADORA2A-AS1 GRK3 GRK3-AS1 TPST2
RNU6-564P AC004832.4 ENSG00000236054 SYN3 HMOX1 Z82217.1 MAFF NPTXR MRTFA EP300-AS1 KIAA0930 TAFA5 HDAC10 CCDC174 DPH3 OXNAD1 CMTM8 AC097639.1 UBP1 MYD88 AC099541.1 RTP3 ENSG00000288718 RNA5SP130 U73169.1
WDR82 PRKCD FHIT HTR1F LOC105377198 AC020651.2 ENSG00000241754 DPPA4 ENSG00000289358 NAA50 ENSG00000279507 LOC105374101 TF ZBTB38 EEF1A1P45 EIF2A PPM1L ACTRT3 AC078802.1 GPR160 LINC02015 KCNMB3 ABCF3 KNG1 ENSG00000226652
ENSG00000232873 NCBP2-AS1 LOC105374308 AC128709.3 RUBCN ATP5ME MYL5 LINC01587 SH3TC1 AC105916.1 WDR1 CPEB2 PPARGC1A ENSG00000248227 UBE2K RHOH UGT2B7 UGT2B4 SULT1E1 MRPL1 FAM13A ADH6 TBCK LOC124900774 ARHGAP10
NR3C2 ARFIP1 TIGD4 ENSG00000288637 FGG ENSG00000249096 LRP2BP ANKRD37 ICE1 ICE1-DT NPR3 AGXT2 RIMOC1 CERT1 POLK MTX3 ENSG00000251675 ARB2A ARB2A-DT HSD17B4 ZNF608 SLC23A1 NR3C1 YIPF5 KCTD16
MIR378A ENSG00000253852 AC091393.2 RAB24 PRELID1 F12 NHP2 ENSG00000289726 GMDS GMDS-DT ECI2 AL136309.4 TXNDC5 HIVEP1 GFOD1 MCUR1-AS1 LNC-LBCS AL021918.3 H2BC13 H2AC13 ENSG00000217862 AL358933.1 ZSCAN16-AS1 HLA-F ENSG00000225864
MCCD1P1 C2 ENSG00000244255 CFB RNY4P10 LEMD2 PIM1 ENSG00000204110 TREML1 ENSG00000290034 FOXP4-AS1 POLR1C CD2AP RPL27AP7 TINAG ATG5 PDSS2 WASF1 CDC40 FRK RWDD1 ENSG00000289304 AL137009.1 AL034349.1 LOC102723690
LRP11 AL133260.2 AL606970.1 LINC00242 ENSG00000283991 AP5Z1 AIMP2 PMS2 MIOS ENSG00000272894 NXPH1 TMEM106B ANKMY2 BZW2 LINC02889 GSDME OSBPL3 CPVL AC004593.2 AC007349.3 YAE1-DT YAE1 RPL32P18 NPC1L1 RABGEF1
AC027644.3 PTPN12 PCLO CFAP69 ENSG00000289836 AC002064.2 BET1 PON3 ENSG00000290101 ZBED8L AZGP1 AC073842.1 MEPCE NYAP1 AC092849.3 PCOLCE ACHE MUC3A SERPINE1 BCAP29 AC004839.2 ENSG00000004866 CPED1 EPHA1-AS1 ZNF398
ZNF425 RN7SL521P AOC1 SLC4A2 AC008060.2 MSRA ENSG00000260093 AC034111.2 ENSG00000255144 PBK ERLIN2 LOC102723701 POLB OPRK1 ZNF704 AC011773.1 ENSG00000260493 COX6B1P6 PLEKHF2 SYBU MAL2 CCAT2 KHDRBS3 ENSG00000271698 RPL7AP47
SAXO1 RRAGA RIGI UBAP1 NUDT2 KIF24 ZBTB5 VPS13A-AS1 IDNK DAPK1 ENSG00000289123 AL583839.1 PHF2 ZNF169 LINC02603 GSN NEK6 ENSG00000236643 LRSAM1 SLC27A4 LOC124900275 CD99P1 MIR6089 LINC03112 ACE2
TXLNG MAP7D2 EIF2S3 TAB3 WAS HDAC6 GJB1 ITGB1BP2 PBDC1 BEX1 TBC1D8B NUDT19P6 GPR119 IKBKG ICMT ICMT-DT AL031848.2 ENSG00000228750 DNAJC16 FBLIM1 SZRD1 RNU1-2 ENSG00000240490 TMCO4 STPG1
ENSG00000289554 AK2 ZNF362 AGO1 TRAPPC3 MIR3659 ZMYND12 PPCS RNU6-880P BTF3L4 COA7 LOC100652967 ENSG00000260971 FGGY PGM1 LEPR LEPROT MIER1 SERBP1 CTH AL121989.1 ENSG00000235501 PALMD AL589990.1 AL355310.3
LOC124900436 CHI3L2 LINC02884 AL359915.1 LINC01780 RNVU1-19 AC253572.2 EMBP1 AL592494.2 PRKAB2 ENSG00000180867 AC242426.2 ENSG00000285554 ENSG00000289457 TUFT1 AL365436.2 RPL34P5 TMEM79 SMG5 ENSG00000289593 MRPL24 CRPP1 MIR3658 AL031275.1 PRG4
ENSG00000227240 F13B ENSG00000214796 LINC01353 REN C4BPA AC096637.1 LINC02608 IARS2 LOC101927143 MIXL1 ENSG00000271399 ENSG00000227236 ERO1B CHRM3-AS1 KMO AL662889.1 RNU6-1283P ITIH2 CAMK1D ENSG00000289395 BEND7 ENSG00000227175 ENSG00000228816 NRP1
CREM AL392046.1 TLK2P2 TMEM72 ASAH2 CHST3 MRPS16 ENSG00000227540 SAMD8 ZMIZ1-AS1 PPIF AL359195.1 PTEN RBP4 PI4K2A CASP7 FGFR2 AL162274.1 CALY SIGIRR CHID1 PPFIBP2 ADM TEAD1 COPB1
ANO3 PRRG4 CAPRIN1 TRIM44 RAG1 TRAF6 ENSG00000280331 AMBRA1 PACSIN3 SLC43A1 LPXN ZFP91 ENSG00000255073 GLYAT SYT7 PPP1R14B PPP1R14B-AS1 PLCB3 LINC02723 SF1 ENSG00000269038 NAALADL1 ENSG00000289883 ENSG00000256349 C11orf86
GRK2 AIP PITPNM1 ENSG00000285693 ARHGEF17-AS1 UCP3 EMSY EMSY-DT WTAPP1 NPAT ARHGAP20 DLAT NNMT APOA5 OR8B6P ENSG00000289832 TEAD4 LTBR GAPDH ENSG00000255966 ENSG00000111671 RPL13P5 A2M GABARAPL1 CREBL2
GPRC5D-AS1 LOC105369668 ENSG00000244573 MGST1 PTHLH ASB8 DIP2B TMT1A LETMD1 SLC61A1 RAB5B PA2G4 ENSG00000144785 CNPY2 TIMELESS MON2-AS1 ENSG00000280320 LOC105369187 CNOT2 PRANCR ACSS3 AC010201.3 LOC105369908 MRPL42 AMDHD1
ENSG00000290571 BRAP ACAD10 ENSG00000257767 DRC10 TPCN1 PXN ACADS TMEM120B AC145423.3 ENSG00000249345 PUS1 ENSG00000255992 GOLGA3 IFT88 LOC105370103 LATS2 ENSG00000289302 ENSG00000234535 AL139081.1 UFM1 LINC00571 ESD ITM2B SUGT1
SUGT1-DT CLN5 ENSG00000283208 ENSG00000271395 CLDN10-AS1 ENSG00000280734 RAB20 CCNB1IP1 RPS26P9 ANG RNASE4 TRAV33 C14orf119 HOMEZ MYH7 THTPA AL135999.3 TM9SF1 ENSG00000288820 AL136295.6 PSMA6 LOC100422334 ENSG00000289531 AL359792.1 JKAMP
L3HYPDH MNAT1 AKAP5 SRSF5 YLPM1 IRF2BPL AC007686.3 HISLA PTPN21 ENSG00000287663 RNU7-30P SLC25A47 MEG3 DIO3OS ZBTB42 ENSG00000254279 UBE3A MIR4715 TJP1 AC022613.2 MTMR10 ENSG00000259720 LINC02352 AQR AC113146.1
ENSG00000279537 KNSTRN RAD51 RAD51-AS1 ITPKA MAPKBP1 ZNF106 CEP152 ENSG00000259700 SLC27A2 USP8 MIR7973-1 MIR7973-2 AC090970.1 PIGB PIGBOS1 PRTG TEX9 ENSG00000260870 LIPC TLN2 OAZ2 PIF1 LINC01169 ENSG00000259347
SCAMP5 LINGO1-AS1 C15orf40 ENSG00000288850 HDGFL3 ENSG00000259375 AP3S2 ENSG00000289017 HSP90B2P SNRPA1 SNRPA1-DT RAB11FIP3 WFIKKN1 LMF1 UBE2I-AS1 NUBP2 SPSB3 ABCA3 ABCA17P AC004233.3 AC004233.1 AC004233.2 ZNF174 ZSCAN32 TRAP1
PAM16 PPL SEC14L5 CARHSP1 LITAFD HAPSTR1 CLEC16A AC026401.1 MIR6506 KDM8 CLN3 ENSG00000261832 SH2B1 AC133550.3 ENSG00000238045 TMEM219 TBC1D10B ENSG00000280211 VKORC1 ENSG00000280160 RARRES2P5 CYLD MIR3181 MPHOSPH10P1 ENSG00000261804
ENSG00000228695 CES1P1 ENSG00000205360 PLLP RNU7-42P ST3GAL2 TAT-AS1 ZFHX3 ARLNC1 ENSG00000261471 C16orf95 C16orf95-DT LINC00304 AC092120.1 TLCD2 SERPINF2 PFN1 TXNDC17 KIAA0753 YBX2 ZBTB4 ENSG00000181222 WRAP53 BORCS6 AURKB
ADORA2B LINC02693 LINC03146 TLCD1 AC010761.6 ENSG00000265293 HNF1B RNA5SP440 CISD3 PCGF2 PIP4K2B ENSG00000279199 RARA RARA-AS1 CNP COASY PLEKHH3 AOC3 NBR1 ENSG00000267002 ENSG00000267340 DUSP3 AC003043.2 AC005180.1 AC018521.3
LOC105371824 ABCC3 AC005746.1 AC005828.5 APOH CYGB AC015802.5 MIR636 LINC01987 CYTH1 CCDC40 SMCHD1 CBX3P2 LPIN2 RAB12 LINC02958 TTR AC090229.1 MOCOS COSMOC TPGS1 FSTL3 RNU6-2 ZNF556 AC016586.1
SH2D3A PNPLA6 STXBP2 AC008763.1 ZNF823 ZNF700 ENSG00000267179 ZNF44 ZNF709 ENSG00000269755 PRDX2 THSD8 ENSG00000267417 STX10 IER2 BRME1 CC2D1A SMIM46 ENSG00000269516 OCEL1 MRPL34 RN7SL513P MIR640 WDR88 CEBPA
CEBPA-DT HAMP LIN37 SPINT2 GMFG SAMD4B AC011445.2 SELENOV SERTAD1 AC010271.2 CYP2A6 ERICH4 Metazoa_SRP CIC PHLDB3 ZNF224 ZNF234 ENSG00000289428 SPHK2 RPL18 IL4I1 ATF5 NUP62 ZNF615 ZNF525
ZNF134 A1BG DDX1 AC010872.2 CENPO PTRHD1 AGBL5-AS1 NLRC4 SULT6B1 CEBPZOS RMDN2 ENSG00000213594 ATL2 GEMIN6 TMEM178A ABCG5 ABCG8 ENSG00000276229 ENSG00000277809 LINC01820 FBXO11 FOXN2 PPP4R3B-DT PPP4R3B XPO1
LINC02579 TGFA MOGS AC005041.5 DQX1 EVA1A-AS SUCLG1 ENSG00000289076 RETSAT ELMOD3 MAT2A AC012511.1 TSLIG2 ENSG00000272994 LINC01191 ENSG00000289091 MAP3K2 MAP3K2-DT ENSG00000237939 LINC01818 NOSTRIN G6PC2 CIRSR SCRN3 CWC22
NEMP2 NEMP2-DT STAT1 MARS2 C2orf69 LOC101927687 CASP8 AC006994.2 MIR3131 ANKZF1 ATG9A CHPF TMEM198 OBSL1 SP110 SNORC INPP5D UGT1A6 ACKR3 AGXT AL034548.1 STK35 ENSG00000289955 UBOX5-AS1 ADISSP
AL050403.2 CST3 ACSS2 EDEM2 ENSG00000168746 SLC9A8 PFDN4 PPP1R3D FAM217B YTHDF1 RNU1-134P LINC00161 MAP3K7CL CLDN14 VPS26C AP001412.1 ENSG00000227702 AP001625.2 MIR6070 TMEM97P1 SLC25A18 AC016027.3 ENSG00000253242 ENSG00000226420 CHEK2
Z93930.3 AP1B1 ENSG00000290778 CASTOR1 DUSP18 DEPDC5 MB ENSG00000287236 TNRC6B LMCD1 ENSG00000227110 ATP2B2 TIMP4 IQSEC1 MRPS25 BTD ENSG00000237676 FBXL2 LOC124909362 PLCD1 OXSR1 TCAIM LARS2 ENSG00000232455 RN7SL145P
RBM6 ABHD14A-ACY1 ABHD14A ALAS1 ARF4 ENSG00000272146 LINC00994 KBTBD8 AC020655.1 ENSG00000163602 AC129803.1 TFG ABI3BP LINC00636 ATP6V1A ZBTB20 ZBTB20-AS4 GSK3B FAM162A SEMA5B MUC13 OSBPL11 SEC61A1 CDV3 ARMC8
PRKCI SKIL FETUB LPP LPP-AS2 ENSG00000232065 PCGF3-AS2 ZCCHC4 ENSG00000205794 LOC107986281 ERVMER34-1 SRD5A3 LOC105377261 AFM RASGEF1B PLAC8 COQ2 AC105445.1 AC019131.2 BDH2 CYP2U1-AS1 HADH OSTC BBS12 ENSG00000224786
LARP1B AC078850.2 JADE1 RN7SL382P GAB1 FBXW7 MIR4453HG MIR4453 MSMO1 DDX60L AADAT SPCS3 SPCS3-AS1 ENSG00000289149 ENSG00000177822 ENPP6 CENPU CFAP90 C6 TRIM23 TRAPPC13 SHLD3 ZBED3 ZBED3-AS1 PDE8B
BHMT JMY LOC124901013 RASGRF2 ENSG00000251450 GGCTP1 ACSL6 CD14 ARHGAP26 ENSG00000254333 MFAP3 FAM114A2 SOX30 C5orf52 MAT2B ENSG00000289085 MGAT4B MRNIP MRNIP-DT RNF130 ENSG00000289842 RPP40 LYRM4-AS1 SSR1 ENSG00000183674
ENSG00000229401 SMIM13 RNU6-645P DTNBP1 LINC02828 ZNF184 AL021918.5 ZSCAN12 TRIM31 PRR3 GNL1 HCP5 ENSG00000233902 AIF1 ENSG00000263020 DDAH2 ENSG00000289637 HSD17B8 ILRUN ZNF76 MAPK13 UNC5CL CCND3 TAF8 CNPY3
ENSG00000287825 MAD2L1BP TMEM63B MRPL14 NFKBIE AARS2 CDC50A HMGN3 HMGN3-AS1 ORC3 RARS2 NDUFAF4 SCML4 ASF1A HDDC2 VNN3P SGK1 ABRACL PHACTR2 NUP43 PLEKHG1 CNKSR3 LOC101928868 SNX9 LINC01558
PHF10 AL354892.1 AL354892.2 ENSG00000188365 AC093620.1 TNRC18 AC092171.4 ENSG00000290091 SP8 NUP42 MIR148A AC010719.1 PLEKHA8 KBTBD2 NPSR1-AS1 ELMO1 SFRP4 VPS41 CCM2 IGFBP1 GRB10 KCTD7 ENSG00000284461 GTF2IRD1 RCC1L
POR ENSG00000290729 SSC4D ANKIB1 KRIT1 ENSG00000285953 ENSG00000289027 ATP5MF ATP5MF-PTCD1 ZNF655 ENSG00000272647 ZSCAN25 MCM7 AP4M1 PPP1R35 PPP1R35-AS1 MIR4467 PSMC2 PTPRZ1 ENSG00000227573 WASL WASL-DT ENSG00000273297 CNOT4 MKRN1
ENSG00000242703 OR2F1 ZNF862 ZNF775-AS1 CDK5 AC093726.1 TDRP AC011586.1 ENSG00000253125 LOC254896 ENSG00000284956 LOC105379340 MIR3622B MIR3622A ENSG00000253290 ENSG00000253615 AC108449.3 RN7SL621P PLPBP RAB11FIP1 AC069120.1 TACC1 SFRP1 UBE2V2 AC104350.1
GGH ENSG00000253894 LAPTM4B NACA4P AC025370.1 OXR1 TAF2 AP005717.2 ENSG00000253819 ZHX2 ENSG00000272384 CASC11 ENSG00000283197 AC040914.1 FBXL6 SLC52A2 PUM3 ENSG00000289552 CAAP1 NOL6 UBE2R2-AS1 ENSG00000227383 ATOSB RNF38 ENSG00000270954
VPS13A LOC101927847 ECM2 CARD19 LOC101927993 AL133477.2 CORO2A ABCA1 ENSG00000250068 ZBTB6 RPL12 GPRACR CACFD1 VAV2 PAEP MIR4673 SLC25A6 ACE2-DT SCML2 SH3KBP1 GK OTC ENSG00000238123 IGBP1 RHOG2P
RNU6-562P ENSG00000229661 MAGT1 RBM41 SLC25A43 ENSG00000101883 NKAPP1 LOC105373334 RAP2C RAP2C-AS1 LINC02243 ZFP92 SPRY3 TMLHE MMEL1-AS1 ERRFI1 PIK3CD-AS2 FBXO44 SLC25A34 ENSG00000237938 ZBTB17 EPHA2 IGSF21 ALDH4A1 AKR7L
CAPZB WASF2 TRNAU1AP GMEB1 RPL27P4 SNRNP40 AL354919.1 MAP7D1 MEAF6 CTPS1 MED8 SZT2 ERI3 LINC01144 MAGOH MAGOH-DT CYB5R5 MRPL37 AL603840.1 PLPP3 LOC101926907 ENSG00000290013 CYP2J2 NFIA-AS1 DOCK7
DOCK7-DT GADD45A CRYZ TYW3 DNAJB4 AC103591.3 ADGRL2 ENSG00000233008 LMO4 PKN2-AS1 RN7SL653P F3 AC104457.2 RAP1A AL121999.1 CSDE1 MAB21L3 RNVU1-15 LOC124904613 RNVU1-27 TARS2 PIP5K1A S100A10 S100A1 HAX1
FDPS IQGAP3 TAGLN2 SLAMF1 NUF2 RGS5 LOC127814295 MAEL ILDR2 ADCY10 AL031726.2 KIFAP3 TNFSF4 ENSG00000289425 C1orf220 ANGPTL1 CEP350 AL353708.1 KIAA1614-AS1 IER5 ENSG00000289589 TSEN15 TPR ODR4 CFHR4
DENND1B PIK3C2B RHEX ENSG00000285417 ENSG00000237074 HHAT LINC01352 AL445423.1 PYCR2 ENSG00000255835 SNAP47 TRIM11-AS1 RAB4A RAB4A-AS1 TRIM67 AL355472.2 B3GALNT2 ZNF670-ZNF695 ZNF670 OR2L5 LARP4B KLF6 ENSG00000288755 ENSG00000289897 CUBN
MIR1915HG ACBD5 ENSG00000215409 ENSG00000290014 EPC1 ZNF33B ENSG00000226200 DKK1 PRKG1-AS1 CCDC6 ENSG00000228065 SLC25A16 SAR1A RNU6-883P ADK GHITM LIPA ENSG00000280560 KAZALD1 ENSG00000288938 ENSG00000233547 PNLIPRP2 AC063960.1 PLEKHA1 ENSG00000227586
BCCIP UROS FP565171.1 PWWP2B ENSG00000226900 FUOM IFITM3 AC136475.5 PKP3 CDHR5 SLC25A22 PANO1 CD151 TSPAN4 RNU6-878P KCNQ1-AS1 ZNF195 RHOG LOC644169 RPL27A SNORA3A AMPD3 MIR6124 CALCP ENSG00000253072
NCR3LG1 AC124798.2 DEPDC7 LOC101929918 CAT PHF21A ENSG00000255007 DGKZ ATG13 HARBI1 AGBL2 PRPF19 ENSG00000257052 SAXO4 FADS3 SLC3A2 PLAAT4 PLAAT2 AP001885.3 SSH3 ENSG00000231793 LINC02754 SHANK2-AS1 KRTAP5-10 RNF121
XNDC1N XNDC1N-ZNF705EP-ALG1L9P SNORD15A MYO7A RSF1 RAB30 RAB30-DT PCF11 AP003128.1 ME3 MMP20 CASP4 ACAT1 AP002433.1 LOC124902752 ENSG00000288097 CFAP68 FDXACB1 ENSG00000258529 SIDT2 ARCN1 CENATAC ENSG00000255121 ENSG00000289124 ARHGEF12
ENSG00000255045 CHEK1 ENSG00000288907 CDON LOC102723544 NINJ2 MIR3649 ITFG2 ITFG2-AS1 ENSG00000258325 U47924.3 EMG1 PHB2 ENSG00000290146 LPCAT3 APOBEC1 TAS2R19 ETV6 BCL2L14 HEBP1 HTR7P1 AC023790.2 IRAG2 ENSG00000255968 BMAL2
DENND5B-AS1 AC008035.1 RND1 AC011603.3 AQP5-AS1 ENSG00000289695 AC008121.2 NFE2 COPZ1 ENSG00000258086 AC079313.2 PPP1R1A PYM1 DGKA CDK2 PMEL AC025162.1 PAN2 APOF R3HDM2 R3HDM2-DT MBD6 DDIT3 LYZ PHLDA1
ENSG00000257839 PLXNC1 TMCC3 CCDC38 ENSG00000258251 HSP90B1 TTC41P MIR3652 SART3 SH2B3 DDX54 RITA1 ENSG00000257407 RFC5 ENSG00000241030 SPPL3 OASL2P RHOF AC084018.1 ENSG00000252192 RPL27P12 SCARB1 BRI3BP ENSG00000279993 ZNF84
ZNF84-DT ZNF268 ENSG00000233405 B3GLCT STARD13 AL627232.1 LOC105370174 ENSG00000230142 TM9SF2 FGF14-IT1 FGF14-AS2 LINC03082 ADPRHL1 PNP TRDV1 TRAJ22 ENSG00000258973 ENSG00000257523 SCFD1 CFL2 SEPTIN7P1 RALGAPA1 FOXA1 FKBP3 GNPNAT1
CNIH1 CCDC198 DAAM1 PRKCH HIF1A ENSG00000258777 SYNE2 FNTB ARG2 DPF3 MIDEAS ENSG00000259687 JDP2 ENSG00000288762 LINC02288 SPTLC2 CEP128 SERPINA5 CCNK SETD3 SLC25A29 LOC100128373 EIF5 ENSG00000291313 CRIP2
GREM1 GREM1-AS1 LOC105370777 BMF RPUSD2 NDUFAF1 CAPN3 GABPB1 GABPB1-IT1 CGNL1 ADAM10 ENSG00000259498 IGDCC3 SLC24A1 INTS14 ENSG00000289992 ZWILCH RPL4 RNU6-1 LINC02204 MIR4513 MIR631 ENSG00000214646 AC090260.1 IREB2
HYKK ENSG00000284709 UBE2Q2P1 LINC00933 ENSG00000291212 KLHL25 SEMA4B NR2F2-AS1 ENSG00000259275 MSLN UBE2I AC120498.9 ENSG00000279930 IGFALS AC106820.4 ATF7IP2 EMP2 MRTFB ABCC6 AC136624.1 ABCC6P1 AC136618.1 RPS15A ACSM5 PDZD9
ZKSCAN2 ZKSCAN2-DT KCTD13 ENSG00000247735 ENSG00000288983 FBRS FBXL19 FBXL19-AS1 ENSG00000261487 ORAI3 AC135050.3 ENSG00000260347 CES1 ARL2BP USB1 AC012325.1 NOL3 PLEKHG4 HSD11B2 AC009061.1 BCAR1 AC009163.7 AC099313.1 NECAB2 ENSG00000280419
BANP RILP ENSG00000230201 TP53 AC129492.2 VAMP2 MIR4521 AC005304.2 AC005224.1 AC104024.3 FLCN ENSG00000264187 MIEF2 SACK1G EPN2-AS1 ATAD5 AC138207.4 MIR4733 CWC25 MIR4727 STARD3 JUP ACLY CNTD1 COA3
PSME3 LOC124900400 AC015936.2 ACBD4 ATP5MC1 AC091180.5 TMEM92 MSI2 VEZF1 RNF43 TUBD1 RPS6KB1 APPBP2 ENSG00000259349 DCAF7 ENSG00000288894 PECAM1 NHERF1 ENSG00000266036 MIR3615 USH1G OTOP2 ATP5PD KCTD2 SRP68
SPHK1 ST6GALNAC2 LGALS3BP CBX8 LINC01979 AC116025.2 RNF213 FAAP100 AC139530.1 ENSG00000262660 MRPL12 AC132872.1 LINC01970 AC124283.3 ENSG00000265136 ENSG00000266891 CHMP1B ENSG00000267239 LDLRAD4 GREB1L GREB1L-DT KCTD1 AC009831.1 TRAPPC8 ASXL3
ENSG00000267642 EPG5 CTIF MYO5B RN7SL310P RNU1-46P AC007673.1 AC090340.1 NARS1 MALT1 MALT1-AS1 LMAN1 PHLPP1 LINC01924 ARID3A MIDN ENSG00000288704 ATP8B3 BTBD2 GADD45B ZNF57 SEMA6B DPP9 C3 RNA5SP463
TIMM44 AC010336.8 FBN3 CD320 UBL5 ICAM3 TYK2 TMED1 C19orf38 ZNF69 RAD23A ANO8 GTPBP3 TMEM221 ZNF708 ZNF429 AC092329.4 PLEKHF1 CEP89 FAAP24 ENSG00000221857 FXYD1 NFKBID YIF1B ENSG00000288919
TIMM50 ZNF780A AC005614.1 ENSG00000269749 CCNP GSK3A ENSG00000279539 PAFAH1B3 PRR19 ENSG00000288773 BCAM PRKD2 C19orf73 PPFIA3 TRPM4 AC011495.2 ENSG00000268889 ZNF808 ZNF701 ZNF765 TSEN34 PTPRH ZNF628 ENSG00000269859 ZNF579
ZNF460 ZNF460-AS1 ZNF551 ENSG00000269026 ZNF776 ZNF417 ENSG00000269476 FAM110C LOC101929691 LOC105373429 LOC100506405 TTC32 ENSG00000271991 RNU6-370P SF3B6 FAM228B ENSG00000224220 AGBL5 CGREF1 CLIP4 XDH SLC30A6 SLC30A6-DT AC016995.1 TTC7A
MCFD2 LOC100506235 LOC105374593 PNPT1 AHSA2P GMCL1 NAT8 MOB1A ENSG00000234521 ENSG00000229498 CIAO1 ENSG00000231822 NPAS2 SLC67A2 TMEM182 TGFBRAP1 BCL2L11 STEAP3 PTPN4 RNU4ATAC ENSG00000265451 NIFKP9 SFT2D3 RND3 UPP2
ENSG00000228507 LOC105373742 ATF2 MIR933 AC096649.1 MIR3128 OSBPL6 ZNF385B MIR1245A MIR1245B COQ10B SUMO1 RPL23AP36 PARD3B IGFBP2 INHA EPHA4 AC079834.2 MOGAT1 ENSG00000248114 AGAP1-IT1 UBE2F SCLY STK25 ENSG00000289555
RBCK1 SDCBP2-AS1 SIRPA ENSG00000226644 ENSG00000286022 AL121899.4 NOP56 MIR1292 GPCPD1 HSPBAP1P1 MKKS SLX4IP ESF1 NDUFAF5 RIN2 AL121761.1 XRN2 AL117332.1 LINC00261 ENSG00000279164 ACSS1 TPX2 ENSG00000289492 PLAGL2 AL133343.1
RPL12P3 CDC42P1 SACK1D LINC01260 AL118522.1 NCOA5 ELMO2 LINC01275 ENSG00000229299 MIR99AHG LINC01549 TMEM50B ZNF295-AS1 AP001628.2 PDXK ENSG00000288842 LZTR1 AC002470.1 THAP7 THAP7-AS1 ENSG00000284630 CHCHD10 ADORA2A LRRC75B ENSG00000237601
ASCC2 ENSG00000285404 RTCB APOL1 SSTR3 CDC42EP1 PDGFB SMDT1 TCF20 ARFGAP3 CHKB CHKB-DT ITPR1 ITPR1-DT AC026202.2 MIR4790 CHCHD4 TMEM43 HACL1 THRB ENSG00000228791 DYNC1LI1 CNOT10 VILL LOC105377043
ZBTB47 CCDC13-AS1 CSPG5 RHOA TCTA ENSG00000290318 DAG1 IFRD2 HYAL1 ITIH4 SLMAP ST3GAL6 ENSG00000239445 ENSG00000252989 SENP7 ZBTB11 ZBTB11-AS1 CFAP44 AC026341.1 ENSG00000288896 GSK3B-DT GOLGB1 ENSG00000288868 SLC41A3 LOC124909425
TPRA1 ACAD9 ACAD9-DT CNBP UBA5 ACAD11 ENSG00000240006 ENSG00000214289 TSC22D2 LOC101928105 GOLIM4 MECOM TERC Telomerase-vert LINC00501 ALG3 UTS2B ENSG00000271483 SLC49A3 ENSG00000289983 STX18 STX18-AS1 MRFAP1L2 LINC02482 CPZ
ENSG00000289865 CPEB2-DT GBA3 SMIM14 SMIM14-DT GABRA2 TEC SCFD2 CRACD PPAT UGT2A3P7 BTC NAAA CCNI ENSG00000289496 CCNG2 CNOT6L BMP2K BMP2K-DT ENSG00000284516 HELQ MRPS18C GPAT3 DNAJB14 CYP2U1
ANK2 METTL14-DT BLTP1 LINC01091 PLK4 SCOC GUSBP5 FNIP2 ENSG00000198948 ENSG00000271538 ENSG00000286256 RAI14 PAIP1 MIER3 PART1 ENSG00000273701 ENSG00000275634 AC025176.1 SLC30A5 ARHGEF28 HMGCR F2R ENSG00000225407 AP3B1 XRCC4
TMEM167A MEF2C NREP ATG12 AP3S1 ENSG00000249600 PPIC ENSG00000249996 PRDM6 PRDM6-AS1 CSF2 ENSG00000283782 BRD8 KIF20A CDC25C ENSG00000120709 EGR1 ENSG00000289267 ENSG00000280987 SNHG4 ENSG00000286403 RNF14 LINC01844 RBM22 ANXA6
AC008641.1 GM2A RN7SL655P NOP16 ZNF346 GRK6 RUFY1 MAPK9-DT BTNL8 DSP-AS1 TMEM14B TMEM14B-DT ENSG00000272162 E2F3 C6orf62 H3C3 ENSG00000290055 ZNF165 AL121944.1 ZSCAN31 TRIM40 SNORD48 SNHG32 NUDT3 BLTP3A
MAPK14 SAYSD1 PEX6 ABCC10 MCM3 LOC730101 CEP162 ZNF292 COQ3 CCNC LIN28B POPDC1 POPDC1-AS1 CRYBG1 SLC60A2 SLC60A2-DT ENSG00000236347 LINC02541 MARCKS NT5DC1 LOC124901385 TAAR4P AL445190.1 HBS1L LOC124901405
PDE7B MAP7 MAP7-AS1 SF3B5 FRMD1 LOC101929460 ENSG00000288829 FAM20C LOC442497 AC073957.1 ENSG00000236712 SCIN LOC107986768 POLR1F ENSG00000289109 STARD3NL POU6F2-AS1 RALA AC004837.4 ENSG00000237026 MIR4651 RSBN1L SRI STEAP2-AS1 STEAP2
KPNA7 TRAPPC14 PLOD3 ZNHIT1 AZGP1P2 CUX1 PUS7 ST7-OT4 ST7-AS1 ENSG00000273596 ENSG00000288635 ENSG00000273571 SND1 ENSG00000240790 KLHDC10 MEST SLC35B4 CALD1 GIMAP7 RHEB ENSG00000278998 MNX1-AS2 AGPAT5 ENSG00000249898 TNKS
FGF20 XPO7 CHILL1 NKX3-1 ENSG00000253535 KCTD9 CDCA2 CLU MIR6843 KIF13B AC090820.2 RBPMS RBPMS-AS1 AC137579.2 STAR AC104393.1 ANK1 ENSG00000289514 AP3M2 AC103724.3 LYPLA1 ASPH MIR4470 MTFR1 ENSG00000288966
ZBTB10 ZFAND1 TP53INP1 ENSG00000253666 ENSG00000253669 ENSG00000253320 ENSG00000253582 EBAG9 EBAG9UORF TNFRSF11B AC104316.2 MTSS1 EFR3A DENND3 DENND3-AS1 THEM6 LNCOC1 AC108002.1 ENSG00000291308 PLPP6 KDM4C ENSG00000237137 DENND4C MLLT3 ENSG00000277653
APTX SMU1 MYORG GALT ENSG00000258728 VCP PIGO PIGO-AS1 GRHPR POLR1E KIF27 AL161447.2 AL353768.2 MIR6081 ENSG00000230328 ALDOB AL359182.1 SLC44A1 EPB41L4B HSDL2 ASTN2-AS1 HSPA5 HSPA5-DT ZBTB43 ZNF79
NIBAN2 STXBP1 PTGES2 TRUB2 COQ4 DOLPP1 AL592211.2 LINC01503 C9orf50 ENSG00000226987 PRRC2B REXO4 GPSM1 CLIC3 GYG2 ARSH TBL1X SYAP1 PHKA2 ENSG00000286724 PCYT1B-AS1 ENSG00000289570 KDM6A KRABD4 ZNF41
ENSG00000196741 SLC38A5 CCDC120 AL158141.1 NONO FTX UPRT SLC25A53 ENSG00000289870 GLUD2 THOC2 SMARCA1 LINC00278 ENSG00000233070 ENSG00000231988 ANKRD65 TMEM278 TNFRSF14 AL589702.1 GFOD3P AL031848.1 PARK7 RERE ENSG00000264881 MTHFR
RPS16P1 MRTO4 EMC1 AKR7A3 RNF186 EIF4G3 USP48 HSPG2 ENSG00000289014 LUZP1 ZNF436 ZNF436-AS1 CNKSR1 TRNP1 PUM1 ZCCHC17 AL354919.2 AL513327.1 RRAGC RRAGC-DT AKIRIN1 SLFNL1 ERMAP SVBP ZNF691
ZNF691-DT AL139289.3 HYI HYI-AS1 ST3GAL3 ENSG00000236200 RNU5E-6P TOE1 MOB3C CDKN2C DIO1 HSD52 LINC01739 CACHD1 IL23R ENSG00000235200 ENSG00000238139 PIGK ENSG00000289212 PKN2 GBP4 AC099063.4 ENSG00000272931 FNBP1L ENSG00000224093
ENSG00000288736 SLC44A3 SLC44A3-AS1 LINC02607 TRMT13 SASS6 DPH5 DPH5-DT SYPL2 RBM15 DENND2D WDR77 ATP5PB ENSG00000226419 ENSG00000225650 AL390066.2 PTGFRN ENSG00000187481 PHGDH ZNF697 REG4 SEC22B AL592494.1 ENSG00000244619 ENSG00000286185
NOTCH2NLC OTUD7B VPS45 ENSG00000285184 CTSK LOC101928059 DENND4B ENSG00000289935 UBAP2L FLAD1 CLK2 RUSC1 RUSC1-AS1 RIT1 LOC124900449 GLMP CRABP2 METTL25B ISG20L2 ARHGEF11 TOMM40L TADA1 ENSG00000227722 FIRRM METTL18
FMO4 KLHL20 DARS2 CENPL KIAA0040 ENSG00000289432 HMCN1 CSRP1-AS1 ADORA1 ENSG00000234775 PPP2R5A AC092803.4 ANGEL2 ENSG00000232809 EPRS1 RN7SKP49 AL596330.2 LINC01682 COG2 DISC1 COA6 COA6-AS1 ENSG00000258082 AL359921.2 AL358176.4
MAP1LC3C ASB13 PFKFB3 SEC61A2 CDC123 NUDT5 RNU6ATAC39P MINDY3 PTER ABI1 MTPAP MAP3K8 ENSG00000233825 ZNF25 ZNF25-DT HSD17B7P2 ENSG00000264404 MBL2 ARID5B AC022387.2 CTNNA3 DNAJC12 TACR2 SGPL1 ENSG00000289738
AC063962.1 ZCCHC24 DYDC2 RGR AL844892.2 SHLD2 MINPP1 ATAD1 CFL1P1 FAS MIR107 FGFBP3-AS1 FGFBP3 CPEB3 CYP26A1 CYP2C19 CYP2C9 ENTPD1-AS1 ZDHHC16 EXOSC1 PYROXD2 GOT1 COX15 CUTC ENSG00000285932
DNMBP LDB1 MIR146B ARL3 SFXN2 ENSG00000213061 PTGES3P4 NT5C2 PDCD11 ATP5MK GSTO1 MXI1 AL158212.5 ENSG00000225292 GRK5 FAM24B C10orf88B CHST15 ENSG00000224758 AP006621.1 PGAP2 OR51I2 TRIM5 FHIP1B CNGA4
SMPD1 HPX SNORA3B DENND5A ZNF143 ZNF143-AS1 ZBED5 ZBED5-AS1 MICAL2 UEVLD ABTB2 ENSG00000215380 TTC17 AC087276.2 CKAP5 LRP4-AS1 DDB2 CELF1 TIMM10 ZDHHC5 AP000640.1 RPS2P37 AP003306.1 AP003064.2 MTA2
AP001453.2 MAP4K2 EHD1 SNX15 CDC42EP2 LOC105369344 ENSG00000289259 KAT5 CLCF1 ENSG00000256514 AP003419.3 FAM86C2P NUMA1 LRRC51 LRTOMT ENSG00000255507 TMEM126A NAALAD2 SMCO4 C11orf97 FUT4 ENSG00000245552 ARHGAP42 ARHGAP42-AS1 CARD16
LOC100132078 SIK2 BCO2 LINC02762 TTC36 ENSG00000255239 CBL USP2 OAF LOC101929227 TIRAP ENSG00000255188 ENSG00000274197 VPS26B NCAPD3 FGF23 ENO2 AC018653.4 ENSG00000285142 A2ML1 M6PR OLR1 PRH1 LRP6 RNA5SP353
GUCY2C AC007655.1 ERP27 PIK3C2G AEBP2 GYS2 SOX5 BCAT1 DNM1L SLC38A4-AS1 LOC124902923 SLC38A4 COL2A1 TUBA1C ENSG00000258101 RACGAP1 FIGNL2 NR4A1 TNS2 TNS2-AS1 SCAT2 GLS2 RDH16 LRP1 LOC124902947
LINC03235 USP15 MIR6125 LEMD3 LOC124902953 LLPH LLPH-DT HELB SAXO6 CPSF6 FRS2 NAP1L1 TMTC2 TMTC3 CEP290 AC010201.1 CEP83 CEP83-DT NEDD1 MYBPC1 PAH UQCC6 AC007637.1 AC007570.1 FAM222A
ANKRD13A ENSG00000280426 VPS29 PPP1CC RBM19 AC131159.1 PRKAB1 TRIAP1 GATC RNF34 ORAI1 MLXIP ENSG00000289831 DENR DDX55 AC079949.3 ADGRD1 ENSG00000256151 ENSG00000279023 GJB2 CPAP MTMR6 LNX2 LINC00365 USPL1
SPART MRPS31 VWA8 VWA8-AS1 ENSG00000237361 TMEM272 ENSG00000285444 ENSG00000289475 RNY1P8 RPL7P44 GPC6 MBNL2 AL137246.2 TUBGCP3 UPF3A RBM23 ENSG00000237054 CIROP BCL2L2-PABPN1 NGDN DHRS4 DHRS4-AS1 KHNYN CBLN3 COCH-AS1
MIR624 ENSG00000258467 ENSG00000289903 PNN PNN-AS1 L2HGDH DMAC2L GNPNAT1-DT LINC02331 BMP4 NAA30 ENSG00000180189 GPX2 RAB15 MAX-AS1 AL355076.2 ENSG00000289208 ATP6V1D EIF2S1 AC004817.3 ENSG00000259319 ENSG00000289918 TGFB3 ENSG00000243225 GSTZ1
ENSG00000284959 AL136040.2 RNU6-835P FOXN3 FOXN3-AS1 CALM1 AL135818.3 ENSG00000258805 AL356017.1 BDKRB2 LINC01550 WARS1 WDR25 PPP2R5C ENSG00000259088 ADSS1 ENSG00000224078 SNORD115-13 LINC00929 LCIIAR EMC4 SLC12A6 CDIN1 IVD DNAJC17
ZFYVE19 EXD1 CHP1 RPAP1 B2M PATL2 SORD ENSG00000289948 ENSG00000286897 AC107241.1 TPM1 USP3 PPIB RNU5B-1 SNORD16 SNORD18A SKOR1-AS1 GLCE RPLP1 CIMAP1C SCAPER ENSG00000279719 FAH MIR549A ENSG00000279834
STARD5 LOC105370921 AC012291.2 MIR1276 ENSG00000259195 MIR1469 FAM169BP CIAO3 BAIAP3 UNKL TELO2 MSRB1 PKD1-AS1 ENSG00000279520 PRSS30P FLYWCH2 ZSCAN10 AC108134.2 NAA60 DNASE1 DNAJA3 AC012676.3 DNAAF8 ANKS3 SEPTIN12
SMIM22 EEF2KMT AC026458.2 AC027277.2 PRM3 LOC124900380 ENSG00000262703 TXNDC11 LOC124903658 LYRM1 ENSG00000260395 PLK1 TNRC6A NFATC2IP MAZ AC009133.2 PPP4C ITGAL ENSG00000278922 ZNF785 AC093249.2 CTF1 HSD3B7 AC026471.1 ORC6
